Organism: Homo sapiens
Source: miEAA, NPInter mature

microRNAs (132):
hsa-miR-299-3p hsa-miR-376a-3p hsa-miR-3143 hsa-miR-30d-3p hsa-miR-548p hsa-miR-30c-1-3p hsa-miR-345-5p hsa-miR-1276 hsa-miR-200a-3p hsa-miR-32-3p hsa-miR-802 hsa-miR-339-3p hsa-miR-4330 hsa-miR-381-3p hsa-miR-183-3p hsa-miR-302c-3p hsa-miR-590-3p hsa-miR-202-3p hsa-miR-331-3p hsa-miR-33a-3p hsa-miR-215-5p hsa-miR-2276-3p hsa-miR-3074-3p hsa-miR-4289 hsa-miR-625-3p
hsa-miR-664a-3p hsa-miR-376c-3p hsa-miR-499a-3p hsa-miR-33b-3p hsa-miR-105-3p hsa-miR-101-3p hsa-miR-3119 hsa-miR-26b-3p hsa-miR-203a-3p hsa-miR-150-3p hsa-miR-139-3p hsa-miR-96-3p hsa-miR-583 hsa-miR-23a-3p hsa-miR-30a-3p hsa-miR-135a-3p hsa-miR-510-5p hsa-miR-3145-3p hsa-miR-582-3p hsa-miR-452-3p hsa-miR-4317 hsa-miR-137-3p hsa-miR-140-3p hsa-miR-3166 hsa-miR-195-3p
hsa-miR-363-3p hsa-miR-376b-3p hsa-miR-635 hsa-miR-323b-3p hsa-miR-1304-5p hsa-miR-1271-5p hsa-miR-543 hsa-miR-3120-3p hsa-miR-1299 hsa-miR-1182 hsa-miR-300 hsa-miR-25-3p hsa-miR-1193 hsa-miR-106a-3p hsa-miR-2116-3p hsa-miR-3137 hsa-miR-603 hsa-miR-374a-3p hsa-miR-561-3p hsa-miR-508-3p hsa-miR-885-3p hsa-miR-513b-5p hsa-miR-1252-5p hsa-miR-192-3p hsa-miR-587
hsa-miR-153-3p hsa-miR-92a-1-5p hsa-miR-130a-3p hsa-miR-193a-3p hsa-miR-1298-5p hsa-miR-877-3p hsa-miR-557 hsa-miR-196a-3p hsa-miR-205-3p hsa-miR-634 hsa-miR-141-3p hsa-miR-367-3p hsa-miR-450b-3p hsa-miR-509-3p hsa-miR-609 hsa-miR-621 hsa-miR-223-3p hsa-miR-4307 hsa-miR-579-3p hsa-miR-545-3p hsa-miR-30b-3p hsa-miR-758-3p hsa-miR-500a-3p hsa-miR-548m hsa-miR-507
hsa-miR-2115-3p hsa-miR-155-3p hsa-miR-4303 hsa-miR-3164 hsa-miR-936 hsa-miR-3125 hsa-miR-302f hsa-miR-379-3p hsa-miR-335-3p hsa-miR-4328 hsa-miR-524-3p hsa-miR-103b hsa-miR-4311 hsa-miR-411-3p hsa-miR-323a-3p hsa-miR-30e-3p hsa-miR-633 hsa-miR-1184 hsa-miR-151a-3p hsa-miR-3127-5p hsa-miR-138-2-3p hsa-miR-1268a hsa-miR-509-3-5p hsa-miR-1266-5p hsa-miR-921
hsa-miR-1257 hsa-miR-769-3p hsa-miR-556-3p hsa-miR-23b-3p hsa-miR-26a-2-3p hsa-miR-1279 hsa-miR-92b-3p

microRNA set: NEFL
